Organism: Homo sapiens
Source: DisGeNET, all sources
Class: Neoplastic Process

Score 0.3 or more (15):
- BUB1B (BUB1 mitotic checkpoint serine/threonine kinase B)
- CD9 (CD9 molecule)
- DMRT1 (doublesex and mab-3 related transcription factor 1)
- PHC1 (polyhomeotic homolog 1)
- ERCC1 (ERCC excision repair 1, endonuclease non-catalytic subunit)
- ERCC4 (ERCC excision repair 4, endonuclease catalytic subunit)
- KITLG (KIT ligand)
- POU5F1 (POU class 5 homeobox 1)
- SCNN1A (sodium channel epithelial 1 subunit alpha)
- SLC2A3 (solute carrier family 2 member 3)
- TRIP13 (thyroid hormone receptor interactor 13)
- GDF3 (growth differentiation factor 3)
- ATF7IP (activating transcription factor 7 interacting protein)
- NANOG (Nanog homeobox)
- DPPA3 (developmental pluripotency associated 3)

Score below 0.1, mostly text-mined (3):
- IGF2 (insulin like growth factor 2)
- IL2 (interleukin 2)
- TP53 (tumor protein p53)

Disease: Cancer, Embryonal
UMLS: C0751364
